Relations of Homo sapiens NR1H3 in curated interaction databases, through Pathway Commons

NR1H3 interacts with AARSD1 (IntAct) [PMID 25036637]; ACTN1 (BIND/BioGRID/HPRD) [PMID 15604093]; AKIRIN2 (BioGRID) [PMID 33961781]; APP (BioGRID) [PMID 21832049]; BAG3 (IntAct/BioGRID) [PMID 32296183]; BARD1 (BioGRID) [PMID 19164445, 24009820]; BBS5 (BioGRID) [PMID 27485016]; CA8 (HPRD) [PMID 16169070]; CCND1 (BioGRID) [PMID 27485016]; CEP350 (BIND/BioGRID) [PMID 15615782]; DDI2 (IntAct/BioGRID) [PMID 26186194, 28514442]; DMWD (IntAct) [PMID 32814053]; EDF1 (IntAct/BioGRID/HPRD) [PMID 12040021]; EP300 (IntAct/BioGRID) [PMID 25962847, 33742100]; FECH (BioGRID) [PMID 33961781]; FKBP5 (IntAct) [PMID 25036637]; FKBPL (IntAct) [PMID 25036637]; FOXO3 (BIND/BioGRID/HPRD) [PMID 15604093]; GPANK1 (IntAct/BioGRID) [PMID 32296183]; HDAC4 (BioGRID) [PMID 27485016]; HK1 (IntAct) [PMID 26120082]; HNF4A (BIND) [PMID 14988562]; HSP90AA1 (BioGRID) [PMID 22939624]; HSP90AB1 (IntAct) [PMID 22939624]; HSPA8 (BioGRID) [PMID 33961781].
NR1H3 interacts with HTT (IntAct) [PMID 32814053]; ING3 (BIND/BioGRID/HPRD) [PMID 15604093]; KAT2B (BIND/BioGRID) [PMID 15604093]; KDM1A (IntAct/BioGRID) [PMID 23455924]; LAMTOR5 (BioGRID) [PMID 30692632]; LMNA (IntAct) [PMID 32814053]; LZTR1 (IntAct/BioGRID) [PMID 20211142]; MDFI (IntAct/BioGRID/HPRD) [PMID 16189514, 25416956, 25910212, 32296183]; MED1 (IntAct) [PMID 26120082]; MEN1 (IntAct) [PMID 25962847]; MKLN1 (BioGRID) [PMID 26186194]; MLF1 (IntAct) [PMID 25036637]; MSTO1 (IntAct/BioGRID) [PMID 21988832]; NCOA1 (BIND/IntAct/BioGRID) [PMID 15604093, 20682316, 25962847]; NCOA2 (BIND) [PMID 12970175]; NCOA3 (BIND/BioGRID/HPRD) [PMID 15604093]; NCOA6 (BIND/BioGRID/HPRD) [PMID 12724417, 15604093]; NCOR1 (BIND/IntAct/BioGRID/HPRD) [PMID 12663743, 15604093, 26120082, 33961781]; NCOR2 (IntAct) [PMID 26120082]; NR0B2 (BioGRID) [PMID 12198243, 27485016]; NR3C1 (BioGRID) [PMID 22457708]; NRIP1 (BIND/BioGRID) [PMID 15604093]; PDE8A (IntAct/BioGRID) [PMID 28514442]; PFKFB1 (IntAct) [PMID 26120082]; PIAS1 (BioGRID) [PMID 22969086].
NR1H3 interacts with PPARA (IntAct/BioGRID/HPRD) [PMID 8621574, 15722453, 24713062]; PPARD (IntAct/BioGRID) [PMID 15722453]; PPARG (IntAct/BioGRID) [PMID 15722453]; PSMC5 (BIND/BioGRID) [PMID 15604093]; PTGES3L-AARSD1 (IntAct) [PMID 25036637]; RARA (HPRD) [PMID 10022764]; RBBP6 (HPRD) [PMID 18851979]; RTN4 (HPRD) [PMID 16189514]; RXRA (BIND/IntAct/BioGRID/HPRD) [PMID 8621574, 9013544, 15604093, 15722453, 16107141, 20682316]; RXRB (BIND/IntAct/BioGRID/HPRD) [PMID 12970175, 15604093, 25416956, 26871637, 32296183, 33961781]; RXRG (BIND/IntAct/BioGRID/HPRD) [PMID 15604093, 21516116, 25416956, 25910212, 31515488, 32296183]; SIN3A (HPRD) [PMID 16449650]; SIRT1 (BioGRID/HPRD) [PMID 17936707]; SPRED1 (IntAct) [PMID 32814053]; SS18L1 (IntAct/BioGRID) [PMID 20211142]; STAT1 (BioGRID) [PMID 27485016]; STRN (IntAct/BioGRID) [PMID 26186194, 28514442]; STRN3 (IntAct/BioGRID) [PMID 26186194, 28514442]; STRN4 (IntAct/BioGRID) [PMID 26186194, 28514442]; SUGT1 (IntAct) [PMID 25036637]; SUV39H1 (IntAct/BioGRID) [PMID 23455924]; SYT1 (HPRD) [PMID 16143103]; TMEM161A (BIND/BioGRID/HPRD) [PMID 15604093]; UBE2I (BioGRID) [PMID 27485016]; ZXDC (BIND/BioGRID) [PMID 15604093].
NR1H3 is in a complex with RXRA (IntAct) [PMID 7744246, 14681455, 16107141, 18800767, 19167885, 25271621]; RXRB (IntAct) [PMID 14681455, 25271621, 27011007].